PIP2(18:3(6Z,9Z,12Z)/18:1(11Z))
Homo sapiens, Harmonizome dataset HMDB Metabolites of Enzymes

Link: http://www.hmdb.ca/metabolites/HMDB10109
Set type: metabolite
Association: protein-metabolite associations by manual literature curation
Measurement: association by literature curation

Genes (80):
ACAP1, ASAP1, ATP10A, ATP10B, ATP10D, ATP11A, ATP11B, ATP11C, ATP8A1, ATP8A2, ATP8B1, ATP8B2, ATP8B3, ATP8B4, ATP9A, CAVIN2, INPP5D, INPPL1, PIGA, PIGB, PIGC, PIGF, PIGG, PIGH, PIGL,
PIGM, PIGN, PIGO, PIGQ, PIGS, PIGT, PIGU, PIGV, PIGW, PIGX, PIGY, PIGZ, PIK3C3, PIK3CA, PIK3CB, PIK3CD, PIK3CG, PIP4P1, PIP4P2, PISD, PITPNA, PITPNB, PITPNC1, PITPNM1, PITPNM2,
PITPNM3, PLA1A, PLCB1, PLCB2, PLCB3, PLCB4, PLCD1, PLCD3, PLCD4, PLCE1, PLCG1, PLCG2, PLCH1, PLCH2, PLCXD1, PLCXD2, PLCXD3, PLCZ1, PLEKHA8, PLSCR1, PLSCR2, PLSCR3, PLSCR4, PLSCR5, PLTP,
PREX1, PTDSS1, PTDSS2, PTEN, TPTE2
